Organism: Mus musculus
Source: CellMarker 2.0
Tissue: Kidney
Condition: Transcription Factor Wilms Tumor 1

Marker genes (3):
- Ret (ret proto-oncogene): experiment (PMID 32715478)
- Sox9 (SRY (sex determining region Y)-box 9): experiment (PMID 32715478)
- Wnt11 (WNT family member 11): experiment (PMID 32715478)

Cell type: Ureteric bud tip cell, Kidney, Transcription Factor Wilms Tumor 1
Papers: Expansion of the renal capsular stroma, ureteric bud branching defects and cryptorchidism in mice with Wilms tumor 1 gene deletion in the stromal compartment of the developing kidney. The Journal of pathology 2020 (PMID 32715478)
